granulosa of ruptured follicle
Mus musculus, Alliance of Genome Resources curated wild-type expression

Identifier: EMAPA:31262
Parent terms: part of ovary ruptured follicle
Aspect: anatomical structure

Genes expressed here (1):
- Wt1 (WT1 transcription factor): (TS28, RNA in situ)
